Short diaphyses
Homo sapiens, Human Phenotype Ontology gene annotations

Identifier: HP:0000941
Synonyms: Short shaft of long bone
Parent terms: is a Abnormal diaphysis morphology

Genes with this phenotype in their diseases (2):
- FLNA (filamin A): Frontometaphyseal dysplasia (ORPHA:1826, frequent)
- MAP3K7 (mitogen-activated protein kinase kinase kinase 7): Frontometaphyseal dysplasia (ORPHA:1826, frequent)
